# Hemoglobin E Disease

Organism: Homo sapiens
Source: Harmonizome dataset DisGeNET Gene-Disease Associations
Set type: disease
Association: gene-disease associations curated from genetic association studies
Measurement: genetic association by data aggregation from genome-wide association and other genetic association studies

Genes (7):
- HBB (hemoglobin subunit beta)
- HBA1 (hemoglobin subunit alpha 1)
- HBA2 (hemoglobin subunit alpha 2)
- BCL11A (BCL11 transcription factor A)
- HAMP (hepcidin antimicrobial peptide)
- HBD (hemoglobin subunit delta)
- KLF1 (KLF transcription factor 1)

Link: https://www.disgenet.org/browser/0/1/0/C0238159
